Organism: Homo sapiens
Source: ENCORI (starBase), predicted sites supported by Argonaute CLIP-seq

Targets (1945):
AAK1 ABCA1 ABCE1 ABCG1 ABHD10 ABHD12 ABHD2 ABHD3 ABI2 ABL2 ABLIM1 ABRAXAS2 AC073612.1 AC093884.1 AC099811.2 AC104452.1 AC120057.2 AC132217.2 ACADSB ACADVL ACBD3 ACBD5 ACSL4 ACTL6A ACTR10
ACTR1B ACVR2B ACVRL1 ADAM19 ADAM9 ADAR ADARB1 ADCY1 ADCY2 ADCY6 ADD1 ADIPOR2 ADORA2B ADPRHL1 ADRB1 AEBP2 AEN AGFG2 AGO1 AHNAK AHR AHRR AKAP1 AKAP11 AKAP5
AKAP9 AKIRIN1 AKR7A2 AKT1 AKTIP AL031708.1 AL121758.1 AL135905.2 AL136295.5 AL162417.1 AL445685.3 AL603832.3 ALCAM ALDH1A3 ALDH1L2 ALDH5A1 ALKBH5 ALPP AMOTL1 AMPD2 ANGEL2 ANK2 ANKFY1 ANKIB1 ANKMY2
ANKRD13C ANKRD17 ANKRD29 ANKRD50 ANKRD52 ANKRD54 ANKRD9 ANO6 AP001273.2 AP1G1 AP1S3 AP2B1 AP4S1 AP5B1 AP5S1 APCDD1 APH1A APH1B APMAP APP APPBP2 APPL1 AQP1 AREL1 ARF3
ARFGAP2 ARFGEF2 ARFGEF3 ARHGAP12 ARHGAP18 ARHGAP24 ARHGAP29 ARHGAP31 ARHGAP35 ARHGAP42 ARHGAP5 ARHGEF17 ARHGEF18 ARHGEF3 ARID4A ARID4B ARID5B ARIH1 ARK2N ARL1 ARL13B ARL4A ARL4C ARL6IP1 ARL8B
ARMC5 ARMC8 ARMH3 ARNT2 ARPP19 ARPP21 ASAP1 ASAP2 ASB1 ASB6 ASF1A ASF1B ASH1L ATAD2 ATE1 ATF5 ATF7 ATG101 ATG12 ATG16L1 ATG2A ATG2B ATL3 ATM ATMIN
ATP11B ATP13A3 ATP1B3 ATP2B1 ATP2B4 ATP6V0A2 ATP6V0E1 ATP6V1D ATP8B1 ATRN ATXN1 ATXN3 AVL9 AZGP1 AZIN1 B4GALT3 BACE1 BACH1 BAG5 BAHD1 BAMBI BARX2 BAZ1B BAZ2A BBIP1
BCCIP BCL11B BCL2L11 BCL2L2 BCL6 BCL7A BCOR BDKRB2 BECN1 BEND4 BEND7 BFAR BHLHE41 BICD2 BIRC5 BLCAP BLTP3A BMP6 BMPR2 BNC2 BNIP2 BNIP3L BRF1 BRI3BP BRMS1L
BROX BRWD1 BSCL2 BTBD1 BTBD7 BTF3L4 BTG1 BTG3 BTN3A1 BUD23 C18orf32 C1QTNF6 C2CD2 C3orf52 C5 C5orf24 C6orf120 C9orf40 CAAP1 CABLES1 CACUL1 CADM2 CALCOCO2 CALD1 CALU
CAMK2D CAMK2N1 CAMK2N2 CAMSAP2 CAMTA1 CAMTA2 CAND1 CANX CAPN15 CAPN7 CAPNS1 CAPRIN1 CAPRIN2 CAPZA1 CARD8 CARHSP1 CARNMT1 CASP2 CASP7 CASP8 CAV1 CBFB CBX1 CBX7 CCDC137
CCDC14 CCDC3 CCDC47 CCDC6 CCDC71L CCDC93 CCND1 CCND2 CCNJ CCP110 CCS CCSAP CCSER2 CD164 CD320 CD44 CD46 CD69 CD99L2 CDC23 CDC25A CDC37L1 CDC40 CDC42BPB CDC42EP3
CDC50A CDCA7L CDCA8 CDH13 CDK2 CDK2AP2 CDK6 CDKN1A CDKN2AIP CDKN2B CDS1 CDV3 CEBPZOS CELF1 CELF2 CELSR2 CEMIP2 CENPN CENPQ CEP120 CEP164 CEP170 CEP170B CEP350 CEP55
CEP57 CEP97 CERS6 CFL2 CFLAR CHAF1A CHD2 CHD9 CHERP CHIC1 CHML CHMP3 CHRM2 CHRM3 CHRNA2 CHST3 CHURC1 CIB2 CIP2A CIPC CIT CLCC1 CLCN6 CLIC4 CLIP4
CLOCK CLSTN1 CLUH CMKLR1 CMPK1 CMTM3 CMTM4 CMTM6 CMTR2 CNIH1 CNNM3 CNOT12 CNOT4 CNOT6 CNOT6L CNOT7 CNOT9 COA5 COG5 COL4A2 COL4A4 COMMD6 COMMD7 COPS8 COQ10B
COQ7 COX10 COX20 COX7A2L CPD CPEB2 CPNE1 CPOX CR2 CRAMP1 CRCP CREB1 CREB3L2 CREB5 CREBRF CREBZF CRIM1 CRK CRKL CROT CRTC2 CRY2 CRYAB CRYBG3 CSDE1
CSGALNACT1 CSNK1A1 CSNK1G1 CSRNP1 CSRNP3 CSTB CTDSPL CTSA CTSB CTSS CUL1 CUL3 CUX1 CUX2 CX3CL1 CXCL6 CXCL8 CYB5B CYB5R3 CYB5R5 CYBRD1 CYP26B1 CYTH3 DAB2 DAD1
DAZAP2 DCAF5 DCAF7 DCAF8 DCBLD2 DCLRE1B DCTN4 DCUN1D1 DCUN1D3 DCUN1D4 DDHD1 DDI2 DDIAS DDOST DDX20 DDX3X DDX3Y DDX5 DDX56 DDX6 DEDD DEF8 DEK DENND10 DENND11
DENND2C DENND5B DERL2 DFFA DGCR8 DGKE DHDDS DHX40 DICER1 DIDO1 DIS3 DKK1 DLC1 DLG3 DLG5 DMRT3 DMRTA2 DNAJA2 DNAJB9 DNAJC27 DNAJC5 DNAJC9 DNASE2 DNM1L DPP8
DPYSL2 DST DSTYK DTWD2 DUS4L-BCAP29 DUSP2 DUSP3 DUT DYNC1LI2 DYNLT1 DYNLT3 DYRK2 E2F1 E2F2 E2F3 E2F7 ECT2 EDA2R EDEM1 EEF2K EEIG1 EEIG2 EFCAB14 EFNB1 EFR3A
EGFR EGLN3 EHD4 EID2B EIF1AD EIF2S1 EIF3M EIF4B EIF4EBP2 EIF4G2 EIF5A2 ELAVL2 ELK3 ELK4 ELOA ELOVL6 EMC4 EMG1 EMSY ENDOD1 ENPP4 ENPP5 ENTPD5 EPAS1 EPC1
EPC2 EPDR1 EPHA2 EPHA4 EPHA7 EPHB4 EPS8 ERBB3 ERBIN ERCC4 ERCC6 EREG ERGIC1 ERO1B ESR1 ESRP1 ETF1 ETNK1 ETV1 EXOC4 EXOC8 EXPH5 EZH1 EZH2 EZR
F2R F2RL1 F3 FAABTP FAF2 FAM110C FAM117A FAM120A FAM120C FAM13A FAM13B FAM168A FAM168B FAM169A FAM177A1 FAM199X FAM219B FAM222B FAM3A FAM3C FAM78A FAM8A1 FANCM FASTK FBH1
FBLN1 FBXL18 FBXL3 FBXL5 FBXO10 FBXO11 FBXO21 FBXO28 FBXO31 FBXO45 FBXW11 FCHO2 FEM1B FEM1C FEZ2 FGD4 FGFR1 FHIP2A FHIP2B FILIP1L FITM2 FJX1 FKBP14 FKBP9 FKTN
FMNL2 FMNL3 FMR1 FNBP1L FNDC3A FNIP1 FOXA1 FOXF2 FOXJ2 FOXJ3 FOXK2 FOXO3 FOXP1 FOXQ1 FOXRED2 FRMD4A FRMD6 FRS2 FRYL FXR1 FYCO1 FZD3 FZD4 FZD6 G3BP2
GAB1 GABARAP GABPB1 GABRA1 GADD45B GAK GALK2 GALNT17 GALNT3 GALNT4 GAN GARS1 GAS1 GAS7 GATAD1 GATAD2B GATC GATD1 GBF1 GBP3 GCC2 GCNT3 GCNT4 GDAP1 GDAP2
GDF11 GDNF GEN1 GFAP GHITM GID4 GID8 GIGYF1 GIMAP1-GIMAP5 GIMAP5 GIMAP8 GINM1 GINS1 GINS4 GIPC2 GIT2 GK5 GLCE GLE1 GLO1 GLUL GMCL1 GMFB GNB4 GNB5
GNG12 GNL3L GNPDA2 GNPTAB GNS GOLGA1 GOLGA3 GOLGA7 GOLM1 GOLM2 GOPC GOSR1 GP2 GPAM GPATCH8 GPBP1 GPR107 GPR12 GPR137B GPR137C GPR157 GPR158 GPR176 GPR180 GRAMD1A
GRHL1 GRHL2 GRIN2A GRK3 GRSF1 GSE1 GTPBP4 GUCD1 GUCY1A1 GUCY1A2 H1-0 H2AZ2 H2BC3 HABP4 HACD3 HADHB HAUS5 HAUS6 HAUS8 HBP1 HECA HECTD2 HEG1 HELLS HELZ2
HEY2 HIC2 HIF1A HIF1AN HIP1R HIPK3 HIVEP2 HK1 HMGA2 HMGB3 HMGN3 HNRNPUL1 HNRNPUL2 HNRNPUL2-BSCL2 HOOK3 HOXB3 HOXD8 HP1BP3 HPGD HPS5 HSD17B11 HSD17B7 HSPA13 HSPA4L HSPA8
HTD2 HYCC1 HYCC2 ICMT IER3IP1 IFNAR1 IFNAR2 IFNLR1 IGDCC3 IGF1R IGF2 IGF2BP1 IGF2R IGHMBP2 IKBIP IKZF2 IL1RAP ILF3 IMPDH1 INHBB INHBE INO80 INO80D INPP5F INTS14
INTS6 INTS6L IP6K1 IPCEF1 IPO5 IPO7 IPO8 IPO9 IQSEC1 IQSEC2 IRAK2 IRF1 IRF2 IRF2BP2 IRF8 IRF9 IRGQ IRX4 ITCH ITFG1 ITGA11 ITGA2 ITGA4 ITGB3 ITGB8
ITPKB ITPR1 ITPRID2 ITPRIPL2 JAK1 JAKMIP1 JCAD JOSD1 JPT1 JPT2 JRK JUNB KAT6A KATNAL1 KBTBD2 KBTBD6 KCNJ8 KCTD10 KCTD20 KCTD3 KDM1B KDM2A KDM5B KDM6B KDM7A
KEAP1 KHK KIAA0513 KIAA1191 KIAA1671 KIF11 KIF13A KIF14 KIF16B KIF1A KIF1B KIF23 KIF3B KIF3C KIF5A KIRREL1 KIT KLF10 KLF11 KLF3 KLHDC10 KLHL12 KLHL15 KLHL2 KLHL20
KLHL24 KLHL28 KLHL42 KMT2A KMT2B KMT2C KMT2E KMT5B KPNA1 KPNA2 LAMC1 LAMP1 LAMP2 LAMP3 LAMTOR5 LAPTM4A LARP1 LARP1B LARP4 LARP4B LASP1 LATS2 LCLAT1 LCOR LCORL
LDLR LDLRAD3 LDLRAP1 LEFTY2 LETMD1 LGALSL LGR4 LHFPL2 LIF LIMA1 LIMD1 LIMK1 LIN52 LIN7C LNPEP LNX2 LONP2 LPCAT2 LPGAT1 LPXN LRATD2 LRIG1 LRP6 LRPAP1 LRPPRC
LRRC57 LRRC58 LSM14B LTAP1 LTBP2 LTV1 LUC7L2 LUZP1 LUZP2 LYPD6 LYSMD3 M6PR MAB21L1 MAEA MAK16 MAL2 MALT1 MAML1 MAML3 MAN1A1 MAN1C1 MAP1B MAP3K1 MAP3K12 MAP3K14
MAP3K2 MAP3K20 MAP3K3 MAP3K5 MAP3K7 MAP3K9 MAP4 MAP4K4 MAP7 MAPK1 MAPK6 MAPK7 MAPK9 MAPKAPK2 MAPRE1 MAPRE3 MARCHF5 MARCHF7 MARCHF8 MARK2 MASTL MAT2A MAT2B MATCAP2 MBD2
MBNL1 MBNL2 MBNL3 MBOAT2 MCC MCCC2 MCL1 MCM3 MCM7 MDFIC MDM4 MECP2 MED12L MED13L MED14 MED17 MED28 MED9 MEF2A MEGF9 METAP1 METTL14 METTL3 METTL4 MEX3B
MEX3D MFAP3L MFAP5 MFF MFN2 MGA MGAT4A MID1 MIDN MIER2 MIGA1 MIGA2 MIMS1 MINDY2 MINK1 MIOS MKLN1 MKNK2 MKRN1 MKRN3 MLLT1 MLLT10 MLLT6 MLXIP MMD
MME MMP14 MMP2 MMP3 MNT MOB1B MON2 MORF4L1 MOSPD2 MPDU1 MPZL1 MPZL2 MRE11 MRI1 MRPL17 MRPL18 MRPL19 MRPL24 MRPL43 MRPS16 MRPS25 MRTFB MSANTD4 MSL1 MSMO1
MSTO1 MTCL2 MTDH MTERF4 MTF1 MTHFR MTMR3 MTMR4 MTPAP MTPN MTUS1 MVK MXD1 MXI1 MYBL1 MYCBP2 MYCN MYH10 MYL12B MYLK MYNN MYO1C MYO5C MYO9A MYSM1
MYT1L N4BP1 NAA40 NAA50 NAB1 NABP1 NAGK NAGPA NAV2 NBEA NBEAL2 NBL1 NCAPG2 NCEH1 NCKAP5 NCOA3 NCOA7 NCR3LG1 NDEL1 NDUFAF3 NECAP1 NECTIN1 NEDD4 NEDD4L NEO1
NETO2 NF2 NFAT5 NFIA NFIB NFYA NHLRC3 NHSL3 NIBAN1 NICN1 NIN NIPA1 NIPAL1 NKIRAS1 NKX3-1 NLGN2 NNAT NNT NOL7 NOVA1 NPAS2 NPAT NPC2 NPHP3 NPM1
NPTX1 NPTXR NR1D2 NR2C1 NR2C2 NR2F2 NR3C1 NR4A3 NRARP NRBP1 NREP NRP2 NSD2 NT5E NTM NTN4 NUAK1 NUDT11 NUFIP2 NUP205 NUP43 NUP58 NUP62 NXF1 NXPE3
OCRL OGA OGT OLIG1 ORAI1 ORMDL3 OSR2 OSTM1 OTUD1 OTUD4 OTUD7B OTULIN OTX1 OXR1 P2RX4 PAFAH1B1 PAFAH1B2 PAK2 PALLD PALM PALM2AKAP2 PALS1 PAM PAN3 PANK2
PANK3 PAPOLA PAPOLG PARD6B PARP1 PAWR PBK PBX3 PCDHAC1 PCMTD1 PDCD2 PDCD4 PDCD6-AHRR PDE4D PDGFB PDGFRA PDIK1L PDK3 PDLIM5 PDPN PDPR PDRG1 PDS5A PDZD11 PEAK1
PEAR1 PECAM1 PEX5L PFKFB3 PFKP PFN2 PGAP1 PGAP6 PGM2L1 PGM5 PGP PGRMC1 PHACTR2 PHACTR4 PHC3 PHF1 PHF14 PHF2 PHF23 PHF6 PHLPP2 PHTF2 PHYHIPL PI4K2A PIAS2
PIGA PIGK PIGM PIGS PIK3C2A PIK3R1 PIKFYVE PIP4K2A PIP4P1 PKD1 PKD2 PKIA PKMYT1 PKN2 PKNOX1 PLAG1 PLAGL2 PLCB1 PLEKHA3 PLPP3 PLSCR4 PLXNA1 PLXNA2 PNKD PNPLA3
POC1B-GALNT4 POFUT1 POGLUT3 POGZ POLD3 POLE3 POLE4 POLK POLQ POLR3G POLR3H POU2F1 PPARA PPIE PPIG PPM1L PPP1R15B PPP1R16B PPP1R21 PPP1R26 PPP1R3B PPP1R9B PPP2R2A PPP3CA PPP3R1
PPP4R2 PPP4R3B PPP6C PPP6R2 PPP6R3 PREX1 PRKAA1 PRKAB2 PRKACB PRKAR1A PRKAR2B PRKCB PRNP PROSER3 PROX1 PRPF4 PRPF40A PRR15 PRRG1 PRRG4 PRRT3 PRRX1 PRSS23 PSD PSD3
PSIP1 PSMB2 PSME4 PTAR1 PTCH1 PTDSS1 PTEN PTGFRN PTK2 PTP4A1 PTP4A2 PTPA PTPDC1 PTPN3 PTPN4 PTPN9 PTPRD PTPRG PTPRT PUDP PURA PURB PXDN PXYLP1 QDPR
QKI QNG1 QSER1 R3HDM1 RAB10 RAB11A RAB11FIP1 RAB11FIP4 RAB11FIP5 RAB12 RAB22A RAB23 RAB31 RAB35 RAB3B RAB5B RAB5C RAB8A RAB8B RABEP1 RABGAP1 RAD18 RAD23B RAI14 RALGDS
RAN RAP2C RAPGEF2 RAPGEF5 RASAL2 RASD1 RASGEF1A RASL11B RASSF2 RB1 RBAK RBBP6 RBBP7 RBBP9 RBFOX1 RBL1 RBL2 RBM12B RBM25 RBM47 RBSN RC3H2 RCAN1 RCAN3 RCCD1
RDH11 RDX REEP3 REEP5 RELA RELL1 REPIN1 REST RETREG3 REV1 REV3L RFX3 RGL1 RGMB RGP1 RGS4 RHOC RHOF RIC8A RICTOR RIT1 RLIM RNASEL RND3 RNF128
RNF141 RNF145 RNF149 RNF150 RNF169 RNF31 RNF38 RNF6 RNH1 RNMT RO60 ROCK2 RORA RORB RORC RPA2 RPL13A RPL17-C18orf32 RPL27A RPL37 RPN1 RPP14 RPRD1B RPRD2 RPS6KA2
RPS6KA3 RPS6KA5 RRAGD RRM2 RRN3 RRP1B RSBN1 RSBN1L RSF1 RSL1D1 RSRC2 RSRP1 RTL10 RTL6 RTL8A RTN1 RUBCN RUFY2 RUNDC1 S100A4 S1PR1 SACM1L SACS SAMD10 SAMD12
SAMD8 SAMD9L SAMTOR SAP30BP SAR1B SASH1 SATB2 SBNO1 SC5D SCAMP2 SCAMP5 SCARA5 SCLY SCML2 SCP2 SDC1 SDC2 SEC16A SEC22C SEC23A SEC23IP SECISBP2L SELENOI SEMA4B SEMA7A
SENP1 SEPTIN2 SEPTIN9 SERINC1 SERP1 SERPINE1 SERTAD2 SESN2 SET SETD5 SETD7 SFMBT1 SFT2D1 SFT2D2 SFXN2 SFXN5 SGK3 SGMS1 SGSM2 SGTB SH2B3 SH3BGRL2 SH3BP5 SH3GLB1 SH3PXD2A
SHANK2 SHCBP1 SHMT2 SHOC2 SHTN1 SIK1 SIK3 SIKE1 SIN3B SIRPA SIRT3 SKA2 SKI SKIDA1 SLAIN1 SLAIN2 SLC10A7 SLC16A6 SLC16A9 SLC17A5 SLC22A23 SLC22A5 SLC24A3 SLC25A12 SLC25A36
SLC25A39 SLC25A44 SLC29A2 SLC2A3 SLC2A4 SLC2A4RG SLC30A10 SLC30A7 SLC33A1 SLC35D1 SLC35E1 SLC35F5 SLC36A1 SLC38A1 SLC39A6 SLC40A1 SLC41A1 SLC45A4 SLC46A1 SLC46A3 SLC4A7 SLC50A1 SLC5A3 SLC60A2 SLC67A2
SLC6A8 SLC7A1 SLC7A11 SLC7A5 SLF2 SLK SLTM SMAD5 SMAD6 SMAD7 SMAD9 SMARCC2 SMCR8 SMG1 SMIM12 SMNDC1 SMOC1 SMOC2 SMYD2 SNIP1 SNPH SNRK SNTB2 SNX11 SNX12
SNX16 SNX25 SNX5 SNX8 SNX9 SOBP SOCS5 SOCS6 SOD2 SON SOS1 SOWAHC SOX11 SOX12 SOX4 SOX5 SP1 SPARC SPARCL1 SPART SPATA2 SPATS2 SPOPL SPRED2 SPRY4
SPRYD3 SPTBN1 SPTLC2 SPTY2D1 SQSTM1 SRCIN1 SRFBP1 SRGAP1 SRPK1 SRPRB SRRT SRSF10 SRSF12 SRSF2 SRSF6 SRSF7 SRSF8 SRXN1 SS18L1 SSH2 SSU72 SSX2IP ST3GAL1 ST3GAL2 ST8SIA2
STAG1 STARD4 STARD7 STAT3 STC1 STC2 STK11 STK17B STK35 STK38 STK4 STK40 STMP1 STOM STX12 STX17 STX3 STX6 STXBP1 STYX SUCO SUDS3 SUGP2 SUN1 SUSD6
SUZ12 SVIL SYAP1 SYBU SYDE1 SYK SYNE2 SYNJ2 SYNJ2BP SYNM SYT1 SYT13 SYT16 TACC1 TADA2B TAGAP TANC1 TANC2 TAOK1 TAOK2 TASOR TAX1BP1 TBC1D13 TBC1D17 TBC1D2
TBC1D20 TBC1D2B TBC1D9 TBCEL TBL1X TBL1XR1 TBX3 TCAIM TCEAL1 TCF4 TCF7L1 TCIM TEAD1 TENT5C TERF2IP TES TET1 TET2 TET3 TEX2 TFAP2C TFAP4 TGFB1I1 TGFBR2 TGOLN2
THAP1 THAP2 THBS1 THEM4 THSD4 TIGAR TIGD5 TIMM17A TIMP2 TIMP3 TIPARP TLCD3A TLCD4 TLE4 TLL1 TLNRD1 TLR7 TM2D2 TM9SF3 TMBIM6 TMCC1 TMEM100 TMEM109 TMEM121B TMEM123
TMEM127 TMEM131L TMEM138 TMEM167A TMEM168 TMEM170B TMEM181 TMEM183A TMEM245 TMEM25 TMEM267 TMEM43 TMEM47 TMEM50A TMEM50B TMEM64 TMEM87B TMEM9 TMEM9B TMF1 TMOD2 TMOD3 TMPPE TMT1A TMTC2
TMX3 TNFAIP1 TNFRSF10B TNFRSF10D TNFRSF11B TNFRSF19 TNFRSF21 TNFSF10 TNFSF11 TNKS2 TNPO1 TNRC18 TNRC6A TNRC6B TNRC6C TOB2 TOLLIP TOM1L1 TOMM70 TOPORS TP53INP1 TPPP TPRG1L TRAM2 TRAPPC10
TRAPPC14 TRAPPC4 TRIB1 TRIM22 TRIM37 TRIM6 TRIM71 TRIM8 TRIOBP TRIP10 TRIP11 TRIR TRPS1 TSC1 TSC22D1 TSC22D2 TSEN2 TSG101 TSKU TSPAN9 TSPYL2 TTC9 TTL TTLL11 TTPAL
TTYH3 TUBB4A TUBB4B TUFM TUSC2 TUSC3 TVP23B TWF1 TXLNA TXNDC12 TXNDC9 TXNIP U2SURP UBA52 UBAP2L UBC UBE2B UBE2D2 UBE2F-SCLY UBE2I UBE2J1 UBE2K UBE2Q2 UBE2W UBE3C
UBN1 UBQLN4 UBR3 UBR5 UBTD2 UBXN2A UBXN7 UCHL1 UEVLD UGCG UHMK1 ULK1 UNC5D UNC93B1 UNK UNKL UQCC6 UQCRC1 URGCP URI1 USF1 USF2 USF3 USP1 USP12
USP16 USP24 USP3 USP30 USP31 USP32 USP46 USP53 USP6NL VAMP3 VANGL1 VCP VCPKMT VDAC1 VDR VEGFA VEZT VGLL3 VHL VLDLR VMA12 VPS13C VPS35 VPS50 VRK1
WAC WASF2 WASF3 WDFY2 WDFY3 WDR1 WDR20 WDR26 WDR33 WDR37 WDR82 WDTC1 WEE1 WFS1 WIPF2 XPNPEP3 XPO6 XPO7 XPR1 XRCC2 XRCC6 XRN1 XRRA1 YES1 YIPF4
YME1L1 YOD1 YTHDF2 YTHDF3 YWHAQ YWHAZ ZBED6 ZBTB16 ZBTB18 ZBTB20 ZBTB33 ZBTB34 ZBTB38 ZBTB4 ZBTB41 ZBTB43 ZBTB47 ZBTB5 ZBTB6 ZBTB7A ZC3H11A ZC3H12C ZC3H14 ZCCHC24 ZDHHC1
ZDHHC17 ZDHHC9 ZFHX3 ZFHX4 ZFP36L2 ZFP91 ZFPM2 ZFX ZFYVE21 ZFYVE26 ZFYVE9 ZHX2 ZKSCAN1 ZKSCAN8 ZMYM2 ZMYND11 ZNF12 ZNF134 ZNF148 ZNF18 ZNF180 ZNF2 ZNF202 ZNF217 ZNF230
ZNF236 ZNF239 ZNF250 ZNF260 ZNF264 ZNF317 ZNF320 ZNF326 ZNF367 ZNF385A ZNF417 ZNF441 ZNF443 ZNF468 ZNF473 ZNF484 ZNF512B ZNF532 ZNF543 ZNF587 ZNF597 ZNF622 ZNF626 ZNF627 ZNF696
ZNF697 ZNF704 ZNF711 ZNF714 ZNF724 ZNF746 ZNF791 ZNF799 ZNF800 ZNF805 ZNF827 ZNF91 ZNFX1 ZNHIT6 ZNRF3 ZRANB1 ZSCAN29 ZSWIM4 ZXDA ZXDB

microRNA: hsa-miR-302e
